# ischemia

Organism: Danio rerio
Source: Alliance of Genome Resources disease annotations
Further genes annotated only to more specific terms: 872
Evidence codes: IEA electronic annotation

A vascular disease that is characterized by a restriction in blood supply to tissues.

Associated genes (361):
- abat: implicated via orthology, IEA based on Abat (Rno)
- abcc5: marker via orthology, IEA based on Abcc5 (Rno)
- abcg2a: marker via orthology, IEA based on Abcg2 (Rno)
- abcg2d: marker via orthology, IEA based on Abcg2 (Rno)
- adcyap1a: marker via orthology, IEA based on Adcyap1 (Rno)
- adcyap1b: marker via orthology, IEA based on Adcyap1 (Rno)
- adcyap1r1a: marker via orthology, IEA based on Adcyap1r1 (Rno)
- adgrl1a: marker via orthology, IEA based on Adgrl1 (Rno)
- adipoqa (adiponectin, C1Q and collagen domain containing, a): implicated via orthology, IEA based on Adipoq (Rno)
- adipoqb: implicated via orthology, IEA based on Adipoq (Rno)
- admb: marker via orthology, IEA based on Adm (Rno)
- adnpb: implicated via orthology, IEA based on Adnp (Rno)
- adora2aa: implicated via orthology, IEA based on Adora2a (Rno)
- adora2ab: implicated via orthology, IEA based on Adora2a (Rno)
- adrb1: implicated via orthology, IEA based on Adrb1 (Rno)
- adrb2a: implicated via orthology, IEA based on Adrb2 (Rno)
- adrb2b: implicated via orthology, IEA based on Adrb2 (Rno)
- agt: marker via orthology, IEA based on Agt (Rno)
- agtr2 (angiotensin II receptor, type 2): implicated via orthology, IEA based on Agtr2 (Rno)
- ahr1a: marker via orthology, IEA based on Ahr (Rno)
- ahr1b: marker via orthology, IEA based on Ahr (Rno)
- akt2: implicated via orthology, IEA based on Akt2 (Rno)
- aldoaa: marker via orthology, IEA based on Aldoa (Rno)
- aldoab: marker via orthology, IEA based on Aldoa (Rno)
- alox12: marker via orthology, IEA based on Alox12 (Rno)
- alox5b.1: marker via orthology, IEA based on Alox5 (Rno)
- alox5b.2: marker via orthology, IEA based on Alox5 (Rno)
- alox5b.3: marker via orthology, IEA based on Alox5 (Rno)
- angpt1: implicated via orthology, IEA based on ANGPT1 (Hsa)
- angpt2a: implicated via orthology, IEA based on Angpt2 (Rno)
- anxa1a: marker via orthology, IEA based on Anxa1 (Rno)
- anxa1b: marker via orthology, IEA based on Anxa1 (Rno)
- anxa1c (annexin A1c): marker via orthology, IEA based on Anxa1 (Rno)
- anxa1d: marker via orthology, IEA based on Anxa1 (Rno)
- aoc2: implicated via orthology, IEA based on Aoc3 (Rno)
- apaf1: marker via orthology, IEA based on Apaf1 (Rno)
- apcs: marker via orthology, IEA based on Crp (Rno)
- apex1: marker via orthology, IEA based on Apex1 (Rno)
- arid1b: implicated via orthology, IEA based on Arid1b (Rno)
- asic1a: implicated via orthology, IEA based on mec-4 (Cel)
- asic1b: implicated via orthology, IEA based on mec-4 (Cel)
- asic1c: implicated via orthology, IEA based on mec-4 (Cel)
- asic2: implicated via orthology, IEA based on mec-4 (Cel)
- asic4a (acid sensing ion channel subunit family member 4a): implicated via orthology, IEA based on mec-4 (Cel)
- asic4b: implicated via orthology, IEA based on mec-4 (Cel)
- asl: marker via orthology, IEA based on Asl (Rno)
- ass1: marker via orthology, IEA based on Ass1 (Rno)
- atg5: marker via orthology, IEA based on Atg5 (Rno)
- atp5f1d: marker via orthology, IEA based on Atp5f1d (Rno)
- avp: implicated via orthology, IEA based on Oxt (Rno)
- bada: marker via orthology, IEA based on Bad (Rno)
- badb (BCL2 associated agonist of cell death b): marker via orthology, IEA based on Bad (Rno)
- bag1: implicated via orthology, IEA based on Bag1 (Rno)
- bag3: marker via orthology, IEA based on Bag3 (Rno)
- baxa: marker via orthology, IEA based on Bax (Rno)
- bdnf: marker via orthology, IEA based on Bdnf (Rno)
- becn1: marker via orthology, IEA based on Becn1 (Rno)
- bida: implicated via orthology, IEA based on Bid (Rno)
- birc5a: implicated via orthology, IEA based on Birc5 (Rno)
- bmp6: marker via orthology, IEA based on Bmp6 (Rno)
- bmpr2b: marker via orthology, IEA based on Bmpr2 (Rno)
- btg2: marker via orthology, IEA based on Btg2 (Rno)
- c3a.1: marker via orthology, IEA based on C3 (Rno)
- c3a.2 (complement C3a, tandem duplicate 2): marker via orthology, IEA based on C3 (Rno)
- c3a.4: marker via orthology, IEA based on C3 (Rno)
- c5ar1: implicated via orthology, IEA based on C5ar1 (Rno)
- calca: implicated via orthology, IEA based on Calca (Rno)
- casp3a: implicated via orthology, IEA based on Casp3 (Rno)
- casp3b: implicated via orthology, IEA based on Casp3 (Rno)
- casp6a: marker via orthology, IEA based on Casp6 (Rno)
- casp6b.1: marker via orthology, IEA based on Casp6 (Rno)
- casp6b.2: marker via orthology, IEA based on Casp6 (Rno)
- caspa: implicated via orthology, IEA based on Casp1 (Rno) | marker via orthology, IEA based on Casp12 (Rno)
- caspb: marker via orthology, IEA based on Casp12 (Rno)
- caspbl (caspase b, like): marker via orthology, IEA based on Casp12 (Rno)
- cast: marker via orthology, IEA based on Cast (Rno)
- cat: implicated via orthology, IEA based on Cat (Rno)
- cav1: marker via orthology, IEA based on Cav1 (Rno)
- ccl35.1: marker via orthology, IEA based on Ccl5 (Rno)
- ccl35.2: implicated via orthology, IEA based on Ccl2 (Rno) | marker via orthology, IEA based on Ccl11 (Rno), Ccl2 (Rno), Ccl5 (Rno)
- ccl38.1: implicated via orthology, IEA based on CCL2 (Hsa), Ccl2 (Rno) | marker via orthology, IEA based on Ccl11 (Rno), Ccl2 (Rno)
- ccl38.6: marker via orthology, IEA based on Ccl11 (Rno), Ccl2 (Rno) | implicated via orthology, IEA based on CCL2 (Hsa), Ccl2 (Rno)
- ccn2a: marker via orthology, IEA based on Ccn2 (Rno)
- ccnb1: marker via orthology, IEA based on Ccnb1 (Rno)
- ccnd1: marker via orthology, IEA based on Ccnd1 (Rno)
- ccne1: marker via orthology, IEA based on Ccne1 (Rno)
- ccng1: marker via orthology, IEA based on Ccng1 (Rno)
- cd40: implicated via orthology, IEA based on Cd40 (Rno)
- cd40lg: implicated via orthology, IEA based on Cd40lg (Rno)
- cd44b: marker via orthology, IEA based on Cd44 (Rno)
- cd59a: implicated via orthology, IEA based on Cd59b (Rno)
- cdc42: implicated via orthology, IEA based on Cdc42 (Rno)
- cdc42l: implicated via orthology, IEA based on Cdc42 (Rno)
- cdk5: implicated via orthology, IEA based on Cdk5 (Rno)
- cdk5r1a: marker via orthology, IEA based on Cdk5r1 (Rno)
- cdkn1a: marker via orthology, IEA based on Cdkn1a (Rno)
- cdkn1bb: marker via orthology, IEA based on Cdkn1b (Rno)
- cfh: marker via orthology, IEA based on Cfh (Rno)
- cfhl1: marker via orthology, IEA based on Cfh (Rno)
- cfhl2: marker via orthology, IEA based on Cfh (Rno)
- cldn1: marker via orthology, IEA based on Cldn1 (Rno)
- cldn28: marker via orthology, IEA based on Cldn4 (Rno)
- cldn30: marker via orthology, IEA based on Cldn4 (Rno)
- cldn3c: marker via orthology, IEA based on Cldn3 (Rno)
- cldn3d: marker via orthology, IEA based on Cldn3 (Rno)
- cldn5a: marker via orthology, IEA based on Cldn5 (Rno)
- cldna: marker via orthology, IEA based on Cldn4 (Rno)
- cldnb: marker via orthology, IEA based on Cldn4 (Rno)
- cldnd: marker via orthology, IEA based on Cldn4 (Rno)
- cldne: marker via orthology, IEA based on Cldn4 (Rno)
- cldng: marker via orthology, IEA based on Cldn4 (Rno)
- cnr1: implicated via orthology, IEA based on Cnr1 (Rno)
- creb1a: marker via orthology, IEA based on Creb1 (Rno)
- creb1b: marker via orthology, IEA based on Creb1 (Rno)
- crp3: marker via orthology, IEA based on Crp (Rno)
- crp4: marker via orthology, IEA based on Crp (Rno)
- crp6: marker via orthology, IEA based on Crp (Rno)
- crp7: marker via orthology, IEA based on Crp (Rno)
- csf3a: implicated via orthology, IEA based on CSF3 (Hsa)
- csf3b: implicated via orthology, IEA based on CSF3 (Hsa)
- ctns: implicated via orthology, IEA based on ERS1 (Sce)
- ctsba: marker via orthology, IEA based on Ctsb (Rno)
- ctsbb: marker via orthology, IEA based on Ctsb (Rno)
- cxcl12a (C-X-C motif chemokine ligand 12a): marker via orthology, IEA based on Cxcl12 (Rno)
- cxcl12b: marker via orthology, IEA based on Cxcl12 (Rno)
- cxcl8b.3: marker via orthology, IEA based on Cxcl6 (Rno)
- cxcr3.1 (C-X-C motif chemokine receptor 3, tandem duplicate 1): marker via orthology, IEA based on Cxcr3 (Rno)
- cxcr3.3: marker via orthology, IEA based on Cxcr3 (Rno)
- cxcr4a: implicated via orthology, IEA based on Cxcr4 (Rno)
- cxcr4b: implicated via orthology, IEA based on Cxcr4 (Rno)
- cyba: marker via orthology, IEA based on Cyba (Rno)
- cybb: marker via orthology, IEA based on Cybb (Rno)
- cyp19a1a: marker via orthology, IEA based on Cyp19a1 (Rno)
- cyp19a1b: marker via orthology, IEA based on Cyp19a1 (Rno)
- cyp1a (cytochrome P450, family 1, subfamily A): marker via orthology, IEA based on Cyp1a2 (Rno)
- cysltr1: marker via orthology, IEA based on Cysltr1 (Rno)
- cysltr2a: marker via orthology, IEA based on Cysltr2 (Rno)
- cysltr2b: marker via orthology, IEA based on Cysltr2 (Rno)
- dcc (DCC netrin 1 receptor): marker via orthology, IEA based on Dcc (Rno)
- dll4 (delta like canonical Notch ligand 4): marker via orthology, IEA based on Dll4 (Rno)
- dsg2.1: marker via orthology, IEA based on Dsg1 (Rno)
- dsg2l: marker via orthology, IEA based on Dsg1 (Rno)
- edn1: marker via orthology, IEA based on Edn1 (Rno)
- ednrba: marker via orthology, IEA based on Ednrb (Rno)
- ednrbb (endothelin receptor type Bb): marker via orthology, IEA based on Ednrb (Rno)
- eef2b: marker via orthology, IEA based on Eef2 (Rno)
- eef2l2: marker via orthology, IEA based on Eef2 (Rno)
- egf: implicated via orthology, IEA based on EGF (Hsa)
- egr1: marker via orthology, IEA based on Egr1 (Rno)
- eif2ak3: implicated via orthology, IEA based on Eif2ak3 (Rno)
- eif2s1a: implicated via orthology, IEA based on Eif2s1 (Rno)
- eif2s1b: implicated via orthology, IEA based on Eif2s1 (Rno)
- eno2: implicated via orthology, IEA based on Eno2 (Rno)
- ep300a: marker via orthology, IEA based on Ep300 (Rno)
- ep300b: marker via orthology, IEA based on Ep300 (Rno)
- epas1a: marker via orthology, IEA based on Epas1 (Rno)
- epas1b: marker via orthology, IEA based on Epas1 (Rno)
- epha2a: implicated via orthology, IEA based on Epha2 (Rno)
- epx: marker via orthology, IEA based on Mpo (Rno)
- ercc1: implicated via orthology, IEA based on Ercc1 (Rno)
- f7: implicated via orthology, IEA based on F7 (Hsa)
- f7i: implicated via orthology, IEA based on F7 (Hsa)
- fas: implicated via orthology, IEA based on Fas (Rno)
- faslg: marker via orthology, IEA based on Faslg (Rno)
- fgf1a (fibroblast growth factor 1a): implicated via orthology, IEA based on FGF1 (Hsa), Fgf1 (Rno)
- fgf1b (fibroblast growth factor 1b): implicated via orthology, IEA based on FGF1 (Hsa), Fgf1 (Rno)
- fosaa: marker via orthology, IEA based on Fos (Rno)
- fosab: marker via orthology, IEA based on Fos (Rno)
- fosl1a: marker via orthology, IEA based on Fosl1 (Rno)
- fosl2: marker via orthology, IEA based on Fosl2 (Rno)
- gapdh: marker via orthology, IEA based on Gapdh (Rno)
- gh1: implicated via orthology, IEA based on GH1 (Hsa)
- gja1b: marker via orthology, IEA based on Gja1 (Rno)
- gjb8: marker via orthology, IEA based on Gjb2 (Rno)
- glud1a: marker via orthology, IEA based on Glud1 (Rno)
- glud1b: marker via orthology, IEA based on Glud1 (Rno)
- gnai2a: marker via orthology, IEA based on Gnai2 (Rno)
- gnai2b: marker via orthology, IEA based on Gnai2 (Rno)
- gnai3: marker via orthology, IEA based on Gnai3 (Rno)
- gpt: marker via orthology, IEA based on Gpt (Rno)
- gpx3: implicated via orthology, IEA based on GPX3 (Hsa)
- gria1a: marker via orthology, IEA based on Gria1 (Rno)
- gria1b: marker via orthology, IEA based on Gria1 (Rno)
- grik5: implicated via orthology, IEA based on Grik5 (Rno)
- grin2aa: marker via orthology, IEA based on Grin2a (Rno)
- grin2ba: marker via orthology, IEA based on Grin2b (Rno)
- grin2bb: marker via orthology, IEA based on Grin2b (Rno)
- gsr: marker via orthology, IEA based on Gsr (Rno)
- hbl1: implicated via orthology, IEA based on MBL2 (Hsa)
- hbl2: implicated via orthology, IEA based on MBL2 (Hsa)
- hbl4: implicated via orthology, IEA based on MBL2 (Hsa)
- hif1aa: marker via orthology, IEA based on Hif1a (Rno)
- hif1ab: marker via orthology, IEA based on Hif1a (Rno)
- hmgb1a: marker via orthology, IEA based on Hmgb1 (Rno)
- hmgb1b: marker via orthology, IEA based on Hmgb1 (Rno)
- hmgcra (3-hydroxy-3-methylglutaryl-CoA reductase a): implicated via orthology, IEA based on Hmgcr (Rno)
- hmgcrb: implicated via orthology, IEA based on Hmgcr (Rno)
- hmox1a: implicated via orthology, IEA based on Hmox1 (Rno)
- hp: marker via orthology, IEA based on Hp (Rno)
- hrh3: implicated via orthology, IEA based on Hrh3 (Rno)
- hsp70.1: marker via orthology, IEA based on HSPA1B (Hsa), Hspa1a (Rno)
- hsp70.3: marker via orthology, IEA based on HSPA1B (Hsa), Hspa1a (Rno)
- hsp70l: marker via orthology, IEA based on HSPA1B (Hsa), Hspa1a (Rno)
- hspa1b: marker via orthology, IEA based on HSPA1B (Hsa), Hspa1a (Rno)
- hspa5: implicated via orthology, IEA based on Hspa5 (Rno)
- htr1b: marker via orthology, IEA based on Htr1b (Rno)
- icam3: implicated via orthology, IEA based on Icam1 (Rno)
- ifng1 (interferon gamma 1): marker via orthology, IEA based on Ifng (Rno)
- il10: marker via orthology, IEA based on Il10 (Rno) | implicated via orthology, IEA based on IL10 (Hsa), Il10 (Rno)
- il13: implicated via orthology, IEA based on IL13 (Hsa)
- il6: implicated via orthology, IEA based on Il6 (Rno)
- irf1b: marker via orthology, IEA based on Irf1 (Rno)
- itga2b: implicated via orthology, IEA based on Itga2b (Rno)
- itgav: implicated via orthology, IEA based on Itgav (Rno)
- itgb3a (integrin subunit beta 3a): implicated via orthology, IEA based on Itgb3 (Rno)
- itgb3b (integrin subunit beta 3b): implicated via orthology, IEA based on Itgb3 (Rno)
- jak2a: implicated via orthology, IEA based on Jak2 (Rno)
- jak2b: implicated via orthology, IEA based on Jak2 (Rno)
- kcnj8 (potassium inwardly rectifying channel subfamily J member 8): implicated via orthology, IEA based on Kcnj8 (Rno)
- kdr: marker via orthology, IEA based on Kdr (Rno)
- keap1b: marker via orthology, IEA based on Keap1 (Rno)
- kita: marker via orthology, IEA based on Kit (Rno)
- kitlga (kit ligand a): marker via orthology, IEA based on Kitlg (Rno)
- kitlgb: marker via orthology, IEA based on Kitlg (Rno)
- ldlra: marker via orthology, IEA based on Ldlr (Rno)
- ldlrb (low density lipoprotein receptor b): marker via orthology, IEA based on Ldlr (Rno)
- lepa: implicated via orthology, IEA based on Lep (Rno)
- lipca: marker via orthology, IEA based on Lipc (Rno)
- ly97.2: implicated via orthology, IEA based on Cd59b (Rno)
- ly97.3: implicated via orthology, IEA based on Cd59b (Rno)
- manf: marker via orthology, IEA based on Manf (Rno)
- map1lc3a: marker via orthology, IEA based on Map1lc3a (Rno)
- map2: marker via orthology, IEA based on Map2 (Rno)
- mapk8a: implicated via orthology, IEA based on Mapk8 (Rno)
- mapk8b: implicated via orthology, IEA based on Mapk8 (Rno)
- mapk8ip3 (mitogen-activated protein kinase 8 interacting protein 3): implicated via orthology, IEA based on Mapk8ip3 (Rno)
- mb: implicated via orthology, IEA based on MB (Hsa)
- mbl2: implicated via orthology, IEA based on MBL2 (Hsa)
- met: marker via orthology, IEA based on Met (Rno)
- mmp14a: implicated via orthology, IEA based on Mmp14 (Rno)
- mmp14b (matrix metallopeptidase 14b (membrane-inserted)): implicated via orthology, IEA based on Mmp14 (Rno)
- mmp30: marker via orthology, IEA based on Mmp3 (Rno)
- mmp9: implicated via orthology, IEA based on Mmp9 (Rno)
- mpx: marker via orthology, IEA based on Mpo (Rno)
- mt-atp6: marker via orthology, IEA based on Mt-atp6 (Rno)
- mt-cyb: marker via orthology, IEA based on Mt-cyb (Rno)
- mthfr (methylenetetrahydrofolate reductase (NAD(P)H)): implicated via orthology, IEA based on MTHFR (Hsa)
- mtor: implicated via orthology, IEA based on Mtor (Rno)
- muc2.1: marker via orthology, IEA based on Muc2 (Rno)
- nes: marker via orthology, IEA based on Nes (Rno)
- nfkbiab: marker via orthology, IEA based on Nfkbia (Rno)
- nod2: marker via orthology, IEA based on Nod2 (Rno)
- nos1: implicated via orthology, IEA based on Nos1 (Rno)
- nos2a: marker via orthology, IEA based on Nos2 (Rno)
- nos2b: marker via orthology, IEA based on Nos2 (Rno)
- npy: marker via orthology, IEA based on Npy (Rno)
- nr1h4: marker via orthology, IEA based on Nr1h4 (Rno)
- oxt: implicated via orthology, IEA based on Oxt (Rno)
- parp1: marker via orthology, IEA based on Parp1 (Rno)
- pcsk2: marker via orthology, IEA based on Pcsk2 (Rno)
- pde5ab (phosphodiesterase 5A, cGMP-specific, b): implicated via orthology, IEA based on Pde5a (Rno)
- pecam1b: implicated via orthology, IEA based on Pecam1 (Rno)
- pik3r1 (phosphoinositide-3-kinase, regulatory subunit 1 (alpha)): marker via orthology, IEA based on Pik3r1 (Rno)
- pklr: marker via orthology, IEA based on Pklr (Rno)
- pla2g4aa: implicated via orthology, IEA based on Pla2g4a (Rno)
- pla2g4ab: implicated via orthology, IEA based on Pla2g4a (Rno)
- plaua: marker via orthology, IEA based on Plau (Rno)
- plaub: marker via orthology, IEA based on Plau (Rno)
- pld2 (phospholipase D2): marker via orthology, IEA based on Pld2 (Rno)
- ppp1r15a: marker via orthology, IEA based on PPP1R15A (Hsa)
- ppp3cb: implicated via orthology, IEA based on Ppp3ca (Rno)
- prkcaa (protein kinase C, alpha, a): marker via orthology, IEA based on Prkca (Rno)
- prkcab: marker via orthology, IEA based on Prkca (Rno)
- proca: implicated via orthology, IEA based on PROC (Hsa)
- ptafr: implicated via orthology, IEA based on Ptafr (Rno)
- ptena: implicated via orthology, IEA based on Pten (Rno)
- ptenb: implicated via orthology, IEA based on Pten (Rno)
- ptges: marker via orthology, IEA based on Ptges (Rno)
- ptgs1: implicated via orthology, IEA based on PTGS1 (Hsa)
- ptgs2a: implicated via orthology, IEA based on Ptgs2 (Rno)
- ptgs2b: implicated via orthology, IEA based on Ptgs2 (Rno)
- ptk2aa: marker via orthology, IEA based on Ptk2 (Rno)
- ptk2ab: marker via orthology, IEA based on Ptk2 (Rno)
- ptk2ba: implicated via orthology, IEA based on Ptk2b (Rno)
- ptk2bb: implicated via orthology, IEA based on Ptk2b (Rno)
- rela (RELA proto-oncogene, NF-kB subunit a): marker via orthology, IEA based on Rela (Rno)
- s100b: marker via orthology, IEA based on S100b (Rno)
- scfd1: marker via orthology, IEA based on Scfd1 (Rno)
- sele: marker via orthology, IEA based on Sele (Rno), Sell (Rno), Selp (Rno)
- selp: marker via orthology, IEA based on Sele (Rno), Selp (Rno)
- serpinc1: marker via orthology, IEA based on Serpinc1 (Rno)
- serpine1: implicated via orthology, IEA based on Serpine1 (Rno)
- serpine2: marker via orthology, IEA based on Serpine2 (Rno)
- serping1: implicated via orthology, IEA based on SERPING1 (Hsa)
- si: marker via orthology, IEA based on Si (Rno)
- si:ch211-198m17.1: marker via orthology, IEA based on Muc13 (Rno)
- si:ch211-217a12.1: marker via orthology, IEA based on Gpt (Rno)
- si:ch73-208g10.1: implicated via orthology, IEA based on Icam1 (Rno)
- siah1: marker via orthology, IEA based on Siah1 (Rno)
- sigmar1: implicated via orthology, IEA based on Sigmar1 (Rno)
- slc2a1a (solute carrier family 2 member 1a): marker via orthology, IEA based on Slc2a1 (Rno)
- slc2a3a: marker via orthology, IEA based on Slc2a3 (Rno)
- slc2a3b: marker via orthology, IEA based on Slc2a3 (Rno)
- slc30a4: marker via orthology, IEA based on Slc30a4 (Rno)
- slc34a1b: marker via orthology, IEA based on Slc34a1 (Rno)
- slc6a11b: marker via orthology, IEA based on Slc6a11 (Rno)
- slc8a1a: marker via orthology, IEA based on Slc8a1 (Rno)
- slc8a1b: marker via orthology, IEA based on Slc8a1 (Rno)
- slc8a2a: marker via orthology, IEA based on Slc8a2 (Rno)
- slc8a2b: marker via orthology, IEA based on Slc8a2 (Rno)
- slc8a3 (solute carrier family 8 member 3): marker via orthology, IEA based on Slc8a3 (Rno)
- slc9a1a: implicated via orthology, IEA based on Slc9a1 (Rno)
- slc9a1b: implicated via orthology, IEA based on Slc9a1 (Rno)
- slco1d1: marker via orthology, IEA based on Slco1b2 (Rno)
- slco1f2 (solute carrier organic anion transporter family, member 1F2): marker via orthology, IEA based on Slco1b2 (Rno)
- smtla (somatolactin alpha): implicated via orthology, IEA based on GH1 (Hsa)
- smtlb: implicated via orthology, IEA based on GH1 (Hsa)
- socs1a: marker via orthology, IEA based on Socs1 (Rno)
- socs1b: marker via orthology, IEA based on Socs1 (Rno)
- socs3a: implicated via orthology, IEA based on Socs3 (Rno)
- socs3b (suppressor of cytokine signaling 3b): implicated via orthology, IEA based on Socs3 (Rno)
- socs4: marker via orthology, IEA based on Socs4 (Rno)
- sod2 (superoxide dismutase 2, mitochondrial): implicated via orthology, IEA based on SOD2 (Hsa) | marker via orthology, IEA based on Sod2 (Rno)
- src: marker via orthology, IEA based on Src (Rno)
- stat1a: implicated via orthology, IEA based on Stat1 (Rno)
- stat2: marker via orthology, IEA based on Stat2 (Rno)
- stat5a: marker via orthology, IEA based on Stat5a (Rno), Stat5b (Rno)
- stat5b: marker via orthology, IEA based on Stat5a (Rno), Stat5b (Rno)
- stat6: marker via orthology, IEA based on Stat6 (Rno)
- stc1: marker via orthology, IEA based on Stc1 (Rno)
- stc1l: marker via orthology, IEA based on Stc1 (Rno)
- stc2a: marker via orthology, IEA based on Stc2 (Rno)
- sult1st1: marker via orthology, IEA based on Sult1e1 (Rno)
- sult1st2: marker via orthology, IEA based on Sult1e1 (Rno)
- sult1st3: marker via orthology, IEA based on Sult1e1 (Rno)
- sult1st4: marker via orthology, IEA based on Sult1e1 (Rno)
- sult1st9: marker via orthology, IEA based on Sult1e1 (Rno)
- tfam: implicated via orthology, IEA based on Tfam (Rno)
- tgfbr2a: marker via orthology, IEA based on Tgfbr2 (Rno)
- tgfbr2b: marker via orthology, IEA based on Tgfbr2 (Rno)
- th: marker via orthology, IEA based on TH (Hsa)
- thbd: marker via orthology, IEA based on Thbd (Rno)
- tjp1a: marker via orthology, IEA based on Tjp1 (Rno)
- tjp1b: marker via orthology, IEA based on Tjp1 (Rno)
- tlr3: marker via orthology, IEA based on Tlr3 (Rno)
- tlr4ba: marker via orthology, IEA based on Tlr4 (Rno)
- tmbim6: marker via orthology, IEA based on Tmbim6 (Rno)
- tnfa: marker via orthology, IEA based on Tnf (Rno)
- tnfrsf1a: implicated via orthology, IEA based on Tnfrsf1a (Rno)
- tp53: marker via orthology, IEA based on Tp53 (Rno)
- traf6: marker via orthology, IEA based on Traf6 (Rno)
- trpc6a: implicated via orthology, IEA based on Trpc6 (Rno)
- trpc6b: implicated via orthology, IEA based on Trpc6 (Rno)
- trpm7: marker via orthology, IEA based on Trpm7 (Rno)
- txn2: marker via orthology, IEA based on Txn2 (Rno)
- txna: marker via orthology, IEA based on Txn1 (Rno)
- txnb: marker via orthology, IEA based on Txn1 (Rno)
- vcam1b: marker via orthology, IEA based on Vcam1 (Rno)
- vegfc: marker via orthology, IEA based on Vegfc (Rno)
- vwf: marker via orthology, IEA based on Vwf (Rno)
- zgc:153993: marker via orthology, IEA based on Bax (Rno)

Identifier: DOID:326
Synonyms: ischemias
Parent terms: is a vascular disease; is a Pathologic Processes
Child terms with annotated genes: limb ischemia (21); retinal ischemia (8); brain ischemia (659); Reperfusion Injury (244); Myocardial Ischemia (655)
